Organism: Homo sapiens
Source: Human Protein Atlas

Genes (429):
- LRRC39: (tissue enhanced, 100.1 nTPM)
- NAV2: (tissue enhanced, 57.3 nTPM)
- ATP1A3: (group enriched, 147.7 nTPM)
- MRPL41: (tissue enhanced, 826.1 nTPM)
- FHL2: (group enriched, 1337.6 nTPM)
- DHRS9 (dehydrogenase/reductase 9): (tissue enhanced, 50.2 nTPM)
- KLHL31 (kelch like family member 31): (tissue enhanced, 47.2 nTPM)
- FITM2: (tissue enhanced, 62.4 nTPM)
- CPLX3: (group enriched, 44.8 nTPM)
- MCRIP2: (tissue enhanced, 47.3 nTPM)
- EXOC6B (exocyst complex component 6B): (tissue enhanced, 47.5 nTPM)
- PGAM2: (group enriched, 1112.4 nTPM)
- GJA3: (tissue enhanced, 7.3 nTPM)
- GLP1R: (tissue enhanced, 2.6 nTPM)
- GCOM1: (tissue enhanced, 18.8 nTPM)
- IRX6: (tissue enhanced, 10.8 nTPM)
- MT-ND4L: (tissue enhanced, 149995.1 nTPM)
- TNFRSF4: (tissue enhanced, 10.4 nTPM)
- ASIP: (group enriched, 23.2 nTPM)
- WNK2: (tissue enhanced, 63.5 nTPM)
- PLN: (tissue enhanced, 1463.0 nTPM)
- GRIK2 (glutamate ionotropic receptor kainate type subunit 2): (group enriched, 4.0 nTPM)
- EGLN3: (tissue enhanced, 101.7 nTPM)
- ADRB1: (tissue enhanced, 20.3 nTPM)
- NRTN: (tissue enhanced, 18.9 nTPM)
- VDAC3: (group enriched, 360.7 nTPM)
- MPC1: (tissue enhanced, 692.4 nTPM)
- TSPAN18: (tissue enhanced, 78.2 nTPM)
- CDK18: (group enriched, 116.7 nTPM)
- HSPB7: (tissue enhanced, 3567.7 nTPM)
- S100A1: (group enriched, 2882.1 nTPM)
- TTN: (tissue enhanced, 151.7 nTPM)
- ASB15: (tissue enhanced, 25.5 nTPM)
- AC007325.4: (group enriched, 51.8 nTPM)
- MRAS: (tissue enhanced, 113.4 nTPM)
- TBX20: (tissue enriched, 37.4 nTPM)
- MZT2A: (tissue enhanced, 244.0 nTPM)
- TANGO2: (tissue enhanced, 73.8 nTPM)
- TUBA8: (tissue enhanced, 120.6 nTPM)
- FAM180A: (tissue enhanced, 14.9 nTPM)
- HCN4: (group enriched, 8.2 nTPM)
- DPF3: (tissue enhanced, 3.9 nTPM)
- ACO2: (tissue enhanced, 463.1 nTPM)
- PDZD2: (tissue enhanced, 17.6 nTPM)
- CCDC141: (tissue enriched, 69.9 nTPM)
- FBLN2: (tissue enhanced, 287.6 nTPM)
- XIRP2: (tissue enhanced, 180.7 nTPM)
- FRMD5: (tissue enhanced, 43.6 nTPM)
- MT-ND2: (tissue enhanced, 130852.9 nTPM)
- SYNDIG1: (tissue enhanced, 26.1 nTPM)
- GADD45G: (tissue enhanced, 313.6 nTPM)
- GABRA4: (group enriched, 2.4 nTPM)
- TNNI3K: (tissue enriched, 54.6 nTPM)
- SBK2: (tissue enriched, 122.0 nTPM)
- ADGRD1: (tissue enhanced, 54.6 nTPM)
- RPL3L: (tissue enhanced, 165.9 nTPM)
- SMYD2: (group enriched, 183.6 nTPM)
- FITM1 (fat storage inducing transmembrane protein 1): (group enriched, 163.8 nTPM)
- HAND1 (heart and neural crest derivatives expressed 1): (tissue enhanced, 23.1 nTPM)
- NKX2-6: (group enriched, 1.0 nTPM)
- KCNA5: (group enriched, 36.5 nTPM)
- CRYM: (tissue enhanced, 164.0 nTPM)
- CRIP3: (tissue enhanced, 22.8 nTPM)
- CLIC5: (tissue enhanced, 96.2 nTPM)
- FRMD3: (tissue enhanced, 79.6 nTPM)
- OGDH: (tissue enhanced, 302.2 nTPM)
- MYBPHL: (tissue enriched, 101.4 nTPM)
- LMAN1L (lectin, mannose binding 1 like): (group enriched, 31.5 nTPM)
- NEK7: (tissue enhanced, 131.4 nTPM)
- DMPK: (tissue enhanced, 145.9 nTPM)
- CTNNA3: (tissue enhanced, 13.7 nTPM)
- SMIM1: (tissue enhanced, 47.8 nTPM)
- NIPSNAP2: (group enriched, 249.4 nTPM)
- THBS4: (tissue enhanced, 157.1 nTPM)
- ASB10: (tissue enhanced, 25.0 nTPM)
- TMEM88: (tissue enhanced, 97.8 nTPM)
- LRRC10: (tissue enriched, 37.4 nTPM)
- NALF2: (tissue enriched, 34.6 nTPM)
- PKD1L2: (tissue enhanced, 7.4 nTPM)
- UQCRHL (ubiquinol-cytochrome c reductase hinge protein like): (tissue enhanced, 15.7 nTPM)
- LDHD: (tissue enhanced, 78.8 nTPM)
- NDUFA8: (tissue enhanced, 356.0 nTPM)
- MYL4: (tissue enriched, 6049.7 nTPM)
- ST8SIA2: (tissue enhanced, 3.6 nTPM)
- CPT1B: (group enriched, 226.2 nTPM)
- PTGDR2: (tissue enhanced, 6.7 nTPM)
- SFRP5: (group enriched, 71.7 nTPM)
- MT-CO1: (tissue enhanced, 265338.6 nTPM)
- COX7A1: (group enriched, 4516.8 nTPM)
- SMAD6: (tissue enhanced, 28.9 nTPM)
- PACSIN3: (group enriched, 155.2 nTPM)
- RBPMS2: (tissue enhanced, 283.6 nTPM)
- MYL7: (tissue enriched, 22266.8 nTPM)
- NTN1: (tissue enhanced, 56.1 nTPM)
- SH3RF2: (tissue enhanced, 54.7 nTPM)
- RHBDL3: (tissue enhanced, 14.4 nTPM)
- ADCY5: (tissue enhanced, 99.3 nTPM)
- FBXO40: (group enriched, 84.7 nTPM)
- MYOM2: (group enriched, 324.6 nTPM)
- POPDC3 (popeye domain cAMP effector 3): (group enriched, 19.4 nTPM)
- FLNC (filamin C): (tissue enhanced, 587.8 nTPM)
- P2RX3: (tissue enhanced, 3.9 nTPM)
- NDUFC1: (group enriched, 78.4 nTPM)
- TRDN: (tissue enhanced, 394.7 nTPM)
- ART3: (group enriched, 63.7 nTPM)
- SLC25A34: (group enriched, 13.4 nTPM)
- GSN: (tissue enhanced, 2454.2 nTPM)
- MASP1: (tissue enhanced, 108.6 nTPM)
- ANKRD2: (group enriched, 495.5 nTPM)
- TMEM71: (tissue enhanced, 34.7 nTPM)
- INSYN1: (tissue enhanced, 41.8 nTPM)
- SLC4A3: (tissue enhanced, 265.9 nTPM)
- ENG (endoglin): (tissue enhanced, 518.6 nTPM)
- MYL3: (tissue enhanced, 8764.4 nTPM)
- DAND5: (tissue enhanced, 7.9 nTPM)
- TMEM143: (tissue enhanced, 41.6 nTPM)
- NDUFB10: (group enriched, 755.8 nTPM)
- MYH7 (myosin heavy chain 7): (group enriched, 7145.3 nTPM)
- SPHKAP: (group enriched, 27.3 nTPM)
- NEBL: (tissue enriched, 292.1 nTPM)
- MT-ATP6: (tissue enhanced, 240225.6 nTPM)
- DHRS7C: (group enriched, 102.3 nTPM)
- GSG1L (GSG1 like): (group enriched, 21.6 nTPM)
- MT-CO2: (tissue enhanced, 214510.8 nTPM)
- GNG8 (G protein subunit gamma 8): (tissue enhanced, 5.0 nTPM)
- TXLNB: (group enriched, 76.7 nTPM)
- PI16: (tissue enhanced, 140.6 nTPM)
- NGF: (tissue enhanced, 21.9 nTPM)
- CIB2 (calcium and integrin binding family member 2): (tissue enhanced, 46.8 nTPM)
- FPGT-TNNI3K: (tissue enhanced, 8.7 nTPM)
- MAPKAPK3: (tissue enhanced, 241.8 nTPM)
- USP13: (group enriched, 39.8 nTPM)
- PPP1R14C: (tissue enhanced, 70.7 nTPM)
- VWC2 (von Willebrand factor C domain containing 2): (group enriched, 4.6 nTPM)
- TLL2: (tissue enhanced, 3.7 nTPM)
- HADHB (hydroxyacyl-CoA dehydrogenase trifunctional multienzyme complex subunit beta): (tissue enhanced, 749.3 nTPM)
- CHRNE: (group enriched, 57.6 nTPM)
- MEOX1 (mesenchyme homeobox 1): (tissue enhanced, 22.4 nTPM)
- STYXL2: (group enriched, 59.5 nTPM)
- SMYD1: (group enriched, 152.8 nTPM)
- TECRL: (tissue enriched, 517.7 nTPM)
- CFL2: (group enriched, 348.8 nTPM)
- HRH2: (tissue enhanced, 15.7 nTPM)
- LMO7: (tissue enhanced, 233.5 nTPM)
- RGS6 (regulator of G protein signaling 6): (tissue enhanced, 10.5 nTPM)
- HSPB2 (heat shock protein family B (small) member 2): (tissue enhanced, 219.0 nTPM)
- ANO5 (anoctamin 5): (group enriched, 22.7 nTPM)
- PPP1R12B: (tissue enhanced, 334.5 nTPM)
- CYGB: (tissue enhanced, 112.2 nTPM)
- PDLIM5: (group enriched, 589.2 nTPM)
- ANKRD1: (tissue enriched, 6125.5 nTPM)
- SDHA: (tissue enhanced, 522.4 nTPM)
- PLPP7 (phospholipid phosphatase 7 (inactive)): (group enriched, 87.4 nTPM)
- MYOZ2: (tissue enhanced, 722.0 nTPM)
- ASPN: (tissue enhanced, 89.2 nTPM)
- ASPG: (tissue enhanced, 97.9 nTPM)
- IDH2: (group enriched, 462.3 nTPM)
- MDH1: (tissue enhanced, 1262.4 nTPM)
- DDO: (tissue enhanced, 17.2 nTPM)
- PPP2R3A: (group enriched, 47.9 nTPM)
- DES: (tissue enhanced, 5337.8 nTPM)
- ALPK3: (tissue enhanced, 62.2 nTPM)
- RBM20: (tissue enhanced, 38.2 nTPM)
- HACD1: (tissue enhanced, 68.7 nTPM)
- PLA2G5: (tissue enhanced, 46.4 nTPM)
- PTP4A3: (tissue enhanced, 516.5 nTPM)
- ASB11: (group enriched, 31.3 nTPM)
- NPPB: (tissue enriched, 4819.9 nTPM)
- ANKRD9: (tissue enhanced, 104.9 nTPM)
- SNTA1 (syntrophin alpha 1): (tissue enhanced, 197.4 nTPM)
- CASQ2 (calsequestrin 2): (tissue enriched, 989.2 nTPM)
- USHBP1: (tissue enhanced, 12.8 nTPM)
- CDIN1: (group enriched, 73.6 nTPM)
- NDUFV3: (tissue enhanced, 30.8 nTPM)
- RAB33A: (tissue enhanced, 19.8 nTPM)
- FGF12: (tissue enriched, 125.4 nTPM)
- SYNPO: (group enriched, 344.8 nTPM)
- ITGB1BP2: (tissue enhanced, 85.6 nTPM)
- IRX4: (tissue enhanced, 12.7 nTPM)
- CDH2: (tissue enhanced, 183.5 nTPM)
- CPNE5: (group enriched, 90.0 nTPM)
- RCAN2: (tissue enhanced, 186.7 nTPM)
- NES (nestin): (tissue enhanced, 151.3 nTPM)
- TOM1L2: (tissue enhanced, 132.0 nTPM)
- B3GALT2: (tissue enhanced, 19.7 nTPM)
- BCO2: (tissue enhanced, 44.0 nTPM)
- MT1HL1: (tissue enhanced, 5.5 nTPM)
- MTLN: (group enriched, 232.8 nTPM)
- SLC2A4: (tissue enhanced, 95.4 nTPM)
- COXFA4: (tissue enhanced, 520.4 nTPM)
- GRIP2: (group enriched, 12.4 nTPM)
- UNC45B: (group enriched, 93.9 nTPM)
- SLC41A1: (tissue enhanced, 93.1 nTPM)
- LRRC49: (tissue enhanced, 52.7 nTPM)
- COX6A2: (group enriched, 4887.8 nTPM)
- OTOGL: (group enriched, 4.1 nTPM)
- TCAP: (group enriched, 6421.7 nTPM)
- GABRB1: (tissue enhanced, 3.4 nTPM)
- ECH1: (tissue enhanced, 769.1 nTPM)
- CORIN: (tissue enriched, 53.4 nTPM)
- TBX5: (tissue enhanced, 73.6 nTPM)
- C17orf107: (tissue enhanced, 14.3 nTPM)
- CCND2: (tissue enhanced, 27.8 nTPM)
- C1orf105 (chromosome 1 open reading frame 105): (group enriched, 16.8 nTPM)
- RILPL1: (tissue enhanced, 59.0 nTPM)
- GATA4: (tissue enhanced, 80.1 nTPM)
- RRAD: (group enriched, 316.2 nTPM)
- LDHB: (tissue enhanced, 1824.5 nTPM)
- PKP2: (tissue enhanced, 185.4 nTPM)
- TRAK1: (tissue enhanced, 158.2 nTPM)
- TRAJ39: (tissue enhanced, 14.5 nTPM)
- NDUFA1: (tissue enhanced, 1658.3 nTPM)
- MYOM1: (group enriched, 375.8 nTPM)
- KLHL7: (tissue enhanced, 47.5 nTPM)
- ADAMTS7: (tissue enhanced, 28.7 nTPM)
- ADAMTSL2: (tissue enhanced, 71.2 nTPM)
- B3GALNT1: (tissue enhanced, 49.9 nTPM)
- MT-CYB (mitochondrially encoded cytochrome b): (tissue enhanced, 131222.4 nTPM)
- HRC: (group enriched, 692.1 nTPM)
- PPP1R13L (protein phosphatase 1 regulatory subunit 13 like): (tissue enhanced, 124.0 nTPM)
- VSTM2L: (group enriched, 78.7 nTPM)
- SLC12A7: (tissue enhanced, 71.9 nTPM)
- MYO18B: (tissue enhanced, 114.3 nTPM)
- PROB1: (tissue enhanced, 24.7 nTPM)
- PDE1C: (tissue enhanced, 54.8 nTPM)
- STAT4: (tissue enhanced, 24.1 nTPM)
- HSPB3: (group enriched, 463.9 nTPM)
- SHD: (group enriched, 21.3 nTPM)
- NUDT8: (tissue enhanced, 73.1 nTPM)
- ASB18: (group enriched, 6.6 nTPM)
- FSD2: (group enriched, 49.0 nTPM)
- MYZAP: (tissue enriched, 551.2 nTPM)
- SLC25A4: (group enriched, 240.1 nTPM)
- RILP: (tissue enhanced, 65.2 nTPM)
- ASAH1: (tissue enhanced, 537.2 nTPM)
- GPR22 (G protein-coupled receptor 22): (tissue enhanced, 7.7 nTPM)
- NEXN: (tissue enhanced, 378.9 nTPM)
- CKMT2 (creatine kinase, mitochondrial 2): (group enriched, 1157.4 nTPM)
- TMEM182: (group enriched, 91.4 nTPM)
- ATP5MC3: (tissue enhanced, 1149.4 nTPM)
- BMP10: (tissue enriched, 727.2 nTPM)
- CDH19: (group enriched, 35.4 nTPM)
- MT-ND5: (tissue enhanced, 26164.9 nTPM)
- TSPAN32: (group enriched, 10.7 nTPM)
- OXCT1: (tissue enhanced, 230.2 nTPM)
- LSMEM2 (leucine rich single-pass membrane protein 2): (tissue enhanced, 22.3 nTPM)
- CYP2J2: (group enriched, 83.9 nTPM)
- PPM1K: (tissue enhanced, 86.6 nTPM)
- GABRE: (tissue enhanced, 8.9 nTPM)
- TYRP1: (group enriched, 56.0 nTPM)
- PXDNL (peroxidasin like): (tissue enriched, 43.4 nTPM)
- TMT1B: (tissue enhanced, 136.0 nTPM)
- RNF207: (tissue enhanced, 33.1 nTPM)
- TRIM55: (group enriched, 57.8 nTPM)
- SRL: (group enriched, 263.9 nTPM)
- HEY2: (tissue enhanced, 29.1 nTPM)
- SCHIP1: (group enriched, 74.5 nTPM)
- KCNE1: (group enriched, 10.7 nTPM)
- FGF23: (tissue enhanced, 5.4 nTPM)
- UQCRQ: (tissue enhanced, 1218.1 nTPM)
- NDRG4: (tissue enhanced, 326.5 nTPM)
- DKK3: (tissue enhanced, 1240.0 nTPM)
- SORBS2: (tissue enhanced, 601.0 nTPM)
- GOT2: (group enriched, 297.9 nTPM)
- ALPK2: (tissue enhanced, 39.2 nTPM)
- LARGE1: (tissue enhanced, 57.6 nTPM)
- AKAP6: (tissue enhanced, 51.1 nTPM)
- SLC16A7 (solute carrier family 16 member 7): (tissue enhanced, 32.2 nTPM)
- LMOD2: (group enriched, 728.6 nTPM)
- PCOLCE2: (tissue enhanced, 136.0 nTPM)
- APOBEC2: (tissue enhanced, 141.9 nTPM)
- CHRM2: (tissue enhanced, 33.8 nTPM)
- PLCXD3: (tissue enhanced, 31.0 nTPM)
- IL11RA: (tissue enhanced, 36.3 nTPM)
- ISLR2: (group enriched, 4.4 nTPM)
- FGF18: (tissue enhanced, 15.1 nTPM)
- DIRAS1: (tissue enhanced, 98.9 nTPM)
- LYNX1: (tissue enhanced, 74.4 nTPM)
- RAB9B (RAB9B, member RAS oncogene family): (tissue enhanced, 20.1 nTPM)
- TPM1 (tropomyosin 1): (tissue enhanced, 10511.2 nTPM)
- KCNJ8: (tissue enhanced, 63.9 nTPM)
- C19orf47 (chromosome 19 open reading frame 47): (group enriched, 164.2 nTPM)
- RBM24: (group enriched, 132.9 nTPM)
- ENAM: (tissue enhanced, 6.1 nTPM)
- SHISA3: (tissue enhanced, 13.5 nTPM)
- COX7B (cytochrome c oxidase subunit 7B): (tissue enhanced, 1007.2 nTPM)
- LRRC14B: (group enriched, 39.2 nTPM)
- HHATL: (group enriched, 487.7 nTPM)
- MFN2: (tissue enhanced, 253.1 nTPM)
- KBTBD12: (tissue enhanced, 12.9 nTPM)
- NTMT2: (tissue enhanced, 1.6 nTPM)
- TNNC1: (group enriched, 8750.1 nTPM)
- NDUFAB1: (tissue enhanced, 612.8 nTPM)
- PERM1: (group enriched, 64.2 nTPM)
- XIRP1: (group enriched, 602.7 nTPM)
- PRKAG2: (tissue enhanced, 122.3 nTPM)
- GOT1: (tissue enhanced, 478.6 nTPM)
- SYNPO2L (synaptopodin 2 like): (group enriched, 245.3 nTPM)
- ITGA7: (tissue enhanced, 138.6 nTPM)
- BZW2: (tissue enhanced, 248.4 nTPM)
- AQP7: (tissue enhanced, 90.1 nTPM)
- LRRC2: (group enriched, 42.9 nTPM)
- TUBA3D: (group enriched, 82.4 nTPM)
- DPYSL4: (tissue enhanced, 33.0 nTPM)
- SMPX: (group enriched, 709.4 nTPM)
- MT-ND4: (tissue enhanced, 197808.9 nTPM)
- TENM2: (tissue enriched, 32.8 nTPM)
- MB: (group enriched, 14050.6 nTPM)
- TMEM67: (tissue enhanced, 20.8 nTPM)
- PPP2R3B: (group enriched, 59.2 nTPM)
- RETREG1: (tissue enhanced, 94.2 nTPM)
- F8: (tissue enhanced, 51.1 nTPM)
- PPP1R1C (protein phosphatase 1 regulatory inhibitor subunit 1C): (tissue enriched, 22.3 nTPM)
- SGCG: (group enriched, 111.2 nTPM)
- C1QTNF1: (tissue enhanced, 270.6 nTPM)
- TSPAN9: (tissue enhanced, 120.6 nTPM)
- SMIM10L2B: (group enriched, 10.2 nTPM)
- CAMK2B: (group enriched, 62.4 nTPM)
- NPPA: (tissue enriched, 57628.0 nTPM)
- RD3L: (group enriched, 21.8 nTPM)
- MYH6: (tissue enriched, 4840.4 nTPM)
- NMRK2: (group enriched, 1378.3 nTPM)
- SMCO1: (group enriched, 39.4 nTPM)
- MT-ATP8: (tissue enhanced, 355486.2 nTPM)
- SBK3: (tissue enhanced, 30.5 nTPM)
- MYL2: (group enriched, 27634.5 nTPM)
- COX5B: (tissue enhanced, 1143.7 nTPM)
- MT-CO3: (tissue enhanced, 238539.3 nTPM)
- CTAG2: (tissue enhanced, 5.0 nTPM)
- UBE2QL1: (group enriched, 11.2 nTPM)
- SSTR5: (tissue enhanced, 2.4 nTPM)
- CLGN: (tissue enhanced, 55.7 nTPM)
- MYOM3: (group enriched, 209.7 nTPM)
- NIBAN1: (tissue enhanced, 153.6 nTPM)
- HTR4: (group enriched, 4.3 nTPM)
- TACC2: (tissue enhanced, 238.7 nTPM)
- SCN5A: (tissue enriched, 49.7 nTPM)
- GALNT16: (tissue enhanced, 46.5 nTPM)
- RNF103-CHMP3: (tissue enhanced, 3.9 nTPM)
- PLA2G2A: (tissue enhanced, 2383.2 nTPM)
- ZNF106: (group enriched, 164.3 nTPM)
- NKX2-5: (tissue enriched, 233.9 nTPM)
- DTNA: (group enriched, 140.1 nTPM)
- PDCD1: (tissue enhanced, 6.4 nTPM)
- DCUN1D2: (tissue enhanced, 92.3 nTPM)
- PRKAA2: (tissue enhanced, 38.2 nTPM)
- TSPEAR: (tissue enhanced, 1.7 nTPM)
- QRFPR: (tissue enhanced, 1.2 nTPM)
- NDUFS1: (tissue enhanced, 170.1 nTPM)
- MYPN: (tissue enhanced, 64.0 nTPM)
- GPR3: (tissue enhanced, 5.2 nTPM)
- CRYAB: (tissue enhanced, 10537.6 nTPM)
- AFAP1L1: (tissue enhanced, 24.4 nTPM)
- NDUFA3: (tissue enhanced, 603.4 nTPM)
- KLHL38: (tissue enhanced, 50.8 nTPM)
- MLIP: (group enriched, 186.2 nTPM)
- CSDC2: (tissue enhanced, 300.6 nTPM)
- PTGDS (prostaglandin D2 synthase): (tissue enhanced, 4605.2 nTPM)
- ABRA: (tissue enhanced, 29.5 nTPM)
- GYS1: (group enriched, 112.2 nTPM)
- SLC27A6: (tissue enhanced, 22.0 nTPM)
- PDHA1: (tissue enhanced, 239.9 nTPM)
- FILIP1: (tissue enhanced, 50.3 nTPM)
- BSG: (tissue enhanced, 1787.2 nTPM)
- MTUS2: (group enriched, 47.0 nTPM)
- POPDC2: (tissue enriched, 378.0 nTPM)
- ADPRHL1: (group enriched, 274.1 nTPM)
- MYH7B: (group enriched, 338.7 nTPM)
- PRLH: (tissue enhanced, 1.0 nTPM)
- TNNT2: (tissue enriched, 8731.9 nTPM)
- NCAM1 (neural cell adhesion molecule 1): (tissue enhanced, 136.4 nTPM)
- LPL: (tissue enhanced, 327.9 nTPM)
- COQ10A: (group enriched, 157.6 nTPM)
- PAM: (tissue enhanced, 1159.0 nTPM)
- RABGAP1L: (tissue enhanced, 114.9 nTPM)
- CFAP61: (tissue enhanced, 11.6 nTPM)
- KRABD3: (tissue enhanced, 37.5 nTPM)
- SOX18: (tissue enhanced, 77.1 nTPM)
- COLQ: (tissue enhanced, 16.8 nTPM)
- COX5A: (tissue enhanced, 1666.8 nTPM)
- TCF15: (tissue enhanced, 44.2 nTPM)
- TNNI3: (tissue enriched, 10359.2 nTPM)
- DOK7: (tissue enhanced, 42.8 nTPM)
- ZFP57: (group enriched, 8.3 nTPM)
- CAMK2D: (tissue enhanced, 123.6 nTPM)
- MYL12A: (group enriched, 3965.3 nTPM)
- TMEM178B: (tissue enhanced, 10.3 nTPM)
- UQCRC1: (tissue enhanced, 604.8 nTPM)
- KCNIP2: (tissue enhanced, 286.7 nTPM)
- SLC8A1: (tissue enriched, 144.0 nTPM)
- ST3GAL6: (tissue enhanced, 21.4 nTPM)
- LMOD3: (tissue enhanced, 104.1 nTPM)
- RYR2: (tissue enriched, 137.9 nTPM)
- ACTC1: (tissue enriched, 10840.1 nTPM)
- LDB3: (group enriched, 1170.6 nTPM)
- POPDC1: (tissue enhanced, 26.0 nTPM)
- MPP3: (group enriched, 14.5 nTPM)
- SGCD: (tissue enhanced, 36.6 nTPM)
- SCARA5: (tissue enhanced, 87.1 nTPM)
- KCNJ4: (group enriched, 31.7 nTPM)
- CSRP3: (tissue enhanced, 2447.5 nTPM)
- ACTN2: (group enriched, 695.9 nTPM)
- SLC25A30: (tissue enhanced, 67.0 nTPM)
- MYBPC3: (tissue enriched, 1615.9 nTPM)
- SGCA: (group enriched, 118.7 nTPM)
- TRIM54: (group enriched, 205.1 nTPM)
- C14orf180: (tissue enhanced, 103.1 nTPM)
- MT-ND1: (tissue enhanced, 129323.4 nTPM)
- FABP3: (group enriched, 1397.8 nTPM)
- CHCHD10: (tissue enhanced, 1596.3 nTPM)
- MT-ND3: (tissue enhanced, 186829.7 nTPM)
- EEF1A2: (tissue enhanced, 722.2 nTPM)
- CRIP2: (tissue enhanced, 1152.2 nTPM)
- B4GALNT3: (tissue enhanced, 22.4 nTPM)
- MYLK3: (group enriched, 96.8 nTPM)
- TUBA3E (tubulin alpha 3e): (group enriched, 51.2 nTPM)
- PDE4DIP: (group enriched, 686.9 nTPM)
- SPAAR: (tissue enhanced, 8.7 nTPM)
- PDE3A: (tissue enhanced, 28.0 nTPM)
- ATP2A2: (group enriched, 941.9 nTPM)
- MT-ND6: (tissue enhanced, 33513.0 nTPM)
- HTRA3: (tissue enhanced, 190.8 nTPM)
- SGSM1: (tissue enhanced, 10.8 nTPM)
- NHERF2: (tissue enhanced, 571.9 nTPM)
- EIF1AY (eukaryotic translation initiation factor 1A Y-linked): (tissue enhanced, 113.5 nTPM)
- SLC25A11: (group enriched, 218.8 nTPM)
- FHOD3: (tissue enhanced, 143.4 nTPM)
- PPP1R3A: (group enriched, 38.2 nTPM)
- C11orf21: (group enriched, 19.4 nTPM)

Gene class: Elevated expression in heart muscle (tissue)
